double-stranded RNA adenosine deaminase activity
Bos taurus, Gene Ontology annotations

Catalysis of the reaction: adenosine + H2O = inosine + NH4+, in a double-stranded RNA molecule.

Identifier: GO:0003726
Parent terms: is a deaminase activity
Aspect: molecular function
Evidence codes: IBA biological aspect of ancestor; IEA electronic annotation

Genes annotated directly (4):
- ADAR (adenosine deaminase RNA specific): enables, IEA; IBA
- ADARB1 (adenosine deaminase RNA specific B1): enables, IEA
- ADARB2 (adenosine deaminase RNA specific B2 (inactive)): enables, IBA
- ZBP1 (Z-DNA binding protein 1): enables, IEA
